GO term: negative regulation of synaptic vesicle exocytosis
Species: Rattus norvegicus
Database: Gene Ontology annotations
Description: Any process that stops, prevents or reduces the frequency, rate or extent of synaptic vesicle exocytosis.
Identifier: GO:2000301
Parent terms: is a negative regulation of regulated secretory pathway; is a regulation of synaptic vesicle exocytosis
Regulates: negatively regulates synaptic vesicle exocytosis
Child terms with annotated genes: negative regulation of calcium ion-dependent exocytosis of neurotransmitter (1)
Aspect: biological process
Evidence codes: IBA biological aspect of ancestor; IEA electronic annotation; IMP mutant phenotype; ISO sequence orthology

Genes annotated directly (7):
- Rap1a (RAP1A, member of RAS oncogene family): acts upstream of or within, ISO | involved in, IBA
- Syt4 (synaptotagmin 4): involved in, IEA; ISO
- ENSRNOG00000066432: involved in, IBA
- Braf (B-Raf proto-oncogene, serine/threonine kinase): acts upstream of or within, ISO
- ENSRNOG00000063623: involved in, IBA
- Fmr1 (fragile X messenger ribonucleoprotein 1): involved in, IMP PMID:24709664
- Rap1b (RAP1B, member of RAS oncogene family): acts upstream of or within, ISO | involved in, IBA

Further genes annotated to more specific terms (1):
- Cdk5 (cyclin-dependent kinase 5)
